Organism: Homo sapiens
Source: ChEA3 tissue library, all tissues
Content: genes co-expressed with the factor in samples of this tissue

Co-expressed genes (300):
PLVAP, TIE1, PCDH12, CLEC14A, CDH5, PECAM1, CD93, ECSCR, APLN, RASIP1, AFAP1L1, ESAM, DLL4, MMRN2, ACVRL1, PLXND1, ESM1, TEK, LYVE1, ADGRL4, COL4A1, ARHGEF15, GJA4, MCAM, SOX18,
DIPK2B, ROBO4, FLT4, COL4A2, FGD5, TP53I11, FLT1, CALCRL, CLDN5, AC255361.1, DOCK6, ADGRF5, HSPG2, HYAL2, NOTCH4, KDR, NOS3, EXOC3L1, PTPRB, RAMP2, ANGPT2, SOX7, RHOJ, VWF, TM4SF18,
SHANK3, THSD1, LAMA4, SCARF1, EGFL7, UNC5B, TGFBR2, GPR4, DYSF, ICAM2, SOX17, FAM43A, PDGFB, MYCT1, GASK1B, HEY1, JCAD, CD34, RGS3, NHERF2, N4BP3, CCM2L, ARAP3, ECE1, ADAMTS7,
NID1, PEAR1, ITGA5, HSPA12B, PPM1F, FSCN1, RALB, EFNB2, ITGA9, PRCP, FZD4, GIPC3, MMRN1, LIMS4, LDB2, ERG, SHE, EDN1, HECW2, DCHS1, EMCN, COL18A1, PXDN, PTP4A3, TMEM255B,
TSPAN18, RHOC, RASGRP3, PROCR, JAG2, PGF, ELK3, ENG, EHD4, NPR1, FKBP1A, RPS6KA2, EPHB4, SEMA3F, PCDH1, PALM2AKAP2, HHIP, CHST1, CRIP2, NDST1, LAMB1, F2RL2, EFEMP1, ARHGAP29, ADCY4,
EPAS1, ADAM15, MMP1, ARHGAP31, TSPAN15, BMX, PALD1, FMNL3, DOCK4, CASP12, SEMA3G, COL15A1, SEC14L1, IGFBP4, VASH1, HTRA3, CD9, SMTN, SASH1, FBLIM1, GJA5, HTR2B, LRRC32, RALA, GPR146,
KANK3, TFPI, DIPK1B, YES1, BMP6, C1QTNF5, VAT1, SELE, SMAD1, KIF26A, CEMIP2, RP11-322E11.6, PTPRM, WWTR1, GNG11, GNAI2, DOCK9, RAPGEF5, SPTBN1, SELENON, PLEKHG1, ITM2A, UBTD1, SH3TC1, STC1,
NRP1, ADAMTS9, S1PR1, SEMA6B, SH2D3C, CDK17, TSC22D1, TAX1BP3, SH2B3, HDAC7, CALHM4, CYYR1, PLXNA2, TAOK2, MECOM, MAP3K11, DEPP1, JAM3, TSPAN9, MAP4K4, GDPD5, MYH9, EFNA1, MBNL2, GRB10,
GIMAP8, GALNT1, SERPINH1, PALMD, NRP2, MAPK11, APLNR, SHROOM4, SYNPO, MMP14, GRK5, LAMC1, FLI1, CD276, PRSS23, FIGNL2, STARD13, TNS2, SPTBN5, VWFP1, F2R, LAMB2, TIPE1, CRIM1, FURIN,
PLEKHG5, RP1-182O16.2, FCN3, BCAR1, TDRD10, ITGB1, RIPOR1, CLIC4, EXOC3L2, BANF1P2, APP, SHC1, SPNS2, CAVIN1, TNFRSF10D, SLC27A3, F2RL3, RAMP3, TLNRD1, PLK2, EMP1, MAST4, MSN, CPNE2, TEAD2,
PRRG1, SNRK, LXN, RHOB, NOTCH1, CDC42BPB, STARD8, NID2, ITPKB, TAMALIN, RAPGEF3, IGFBP7, BOK, BACE2, THBD, TUBB6, LDLRAD2, CETP, PCDHGB7, APLP2, PIEZO2, PRND, HTR1B, PODXL, MTUS1,
TNFSF18, TPM4, ARHGEF17, TNFAIP1, SH3PXD2B, KCNA5, EFCAB14, TANC1, TLL1, INPP5A, DLC1, SLCO2A1, CGNL1, CTNNB1, RP11-1223D19.2, ETS1, LTBP2, ID3, DAPK3, ADGRA2, TMEM204, CCL14, OIT3, SRPX, RGS5

Transcription factor: BCL6B (BCL6B transcription repressor)
